Organism: Homo sapiens
Source: Harmonizome dataset ENCODE Transcription Factor Targets (part 3 of 3)
Set type: transcription factor
Association: target gene-transcription factor associations by binding of transcription factor near transcription start site of gene
Measurement: transcription factor DNA-binding by ChIP-seq

Genes, continued:
RBM23, RBM25, RBM27, RBM3, RBM39, RBM4, RBM42, RBM48, RBM4B, RBM6, RBM7, RBM8A, RBMS2, RBMXL1, RBP5, RBPJ, RBPMS, RBX1, RC3H2, RCC1, RCC1L, RCC2, RCCD1, RCE1, RCHY1,
RCN2, RCOR1, RD3, RDH11, RDH13, RDH14, RECQL, RECQL4, RECQL5, REEP6, REL, RELA, RELB, RELL1, RELT, REM2, REN, REPS1, RER1, RERE, REV3L, REX1BD, REXO1, REXO2, RFC1,
RFC2, RFC3, RFC4, RFC5, RFESD, RFK, RFT1, RFWD3, RFX1, RFX3, RFX5, RGS2, RGS20, RGS5, RGS9BP, RGSL1, RHAG, RHBDD1, RHBDD2, RHCE, RHCG, RHEB, RHEBL1, RHOA, RHOB,
RHOBTB3, RHOG, RHOQ, RHOT1, RIBC1, RIC1, RIC8A, RIC8B, RICTOR, RIF1, RILP, RIMOC1, RING1, RIOK2, RIOK3, RIPK1, RIPK2, RIPOR3, RIT1, RLF, RLIM, RMDN1, RMDN3, RMI1, RMND1,
RMRP, RNASE1, RNASE11, RNASE12, RNASE4, RNASEH1, RNASEH2A, RNASEH2C, RNASEK, RNASEK-C17orf49, RNASEL, RND2, RNF10, RNF11, RNF114, RNF122, RNF123, RNF125, RNF138, RNF139, RNF141, RNF146, RNF149, RNF151, RNF157,
RNF166, RNF168, RNF169, RNF181, RNF183, RNF187, RNF19A, RNF20, RNF216, RNF216P1, RNF217, RNF217-AS1, RNF26, RNF32, RNF32-DT, RNF34, RNF38, RNF4, RNF40, RNF41, RNF43, RNF44, RNF5P1, RNF7, RNFT2,
RNH1, RNMT, RNPEP, RNPS1, RNU11, RNU12, RNU4ATAC, RNU6ATAC, RO60, ROCK1P1, ROCK2, ROMO1, ROPN1L, RPA2, RPAIN, RPAP3, RPF2, RPGR, RPGRIP1L, RPIA, RPL10, RPL12, RPL13, RPL13A, RPL13AP5,
RPL14, RPL15, RPL18, RPL18A, RPL21, RPL21P28, RPL22, RPL22L1, RPL23, RPL23A, RPL23AP53, RPL24, RPL26, RPL27, RPL27A, RPL28, RPL29, RPL3, RPL31, RPL32P3, RPL34, RPL35A, RPL36, RPL36A, RPL36A-HNRNPH2,
RPL36AL, RPL37, RPL38, RPL39, RPL4, RPL41, RPL5, RPL7L1, RPL9, RPLP0, RPLP1, RPLP2, RPN1, RPN2, RPP14, RPPH1, RPRD1A, RPRD1B, RPRD2, RPS11, RPS13, RPS14, RPS15, RPS19, RPS19BP1,
RPS2, RPS21, RPS24, RPS25, RPS26, RPS27, RPS28, RPS29, RPS3, RPS3A, RPS5, RPS6, RPS6KA3, RPS6KA5, RPS6KB2, RPS6KC1, RPS6KL1, RPS7, RPS8, RPS9, RPSA, RPUSD2, RRAS, RRM1, RRM2B,
RRN3, RRN3P3, RRP1, RRP12, RRP1B, RRP36, RRP8, RRS1, RSAD1, RSBN1, RSBN1L, RSF1, RSL1D1, RSL24D1, RSPH1, RSPRY1, RSRC2, RSRP1, RSU1, RTF2, RTL8C, RTN3, RTN4, RTP3, RTP4,
RTRAF, RUMY1, RUMY2, RUMY4, RUNDC1, RUNDC3A, RUNX3, RUVBL1, RUVBL2, S100A13, S100A2, S100A5, S100P, S1PR2, SACM1L, SAGE1, SAMD10, SAMD13, SAMD14, SAMD4B, SAMD9, SAMSN1, SAMTOR, SAP30, SAP30BP,
SAR1A, SARAF, SARM1, SARNP, SARS1, SARS2, SART1, SART3, SASS6, SAT1, SAXO2, SBDS, SBDSP1, SC5D, SCAF1, SCAF11, SCAMP2, SCAMP3, SCAMP4, SCAND1, SCAND2P, SCARNA13, SCARNA16, SCARNA2, SCARNA27,
SCD, SCFD1, SCFD2, SCG2, SCG3, SCGB1C1, SCHIP1, SCLT1, SCLY, SCN2A, SCN9A, SCNM1, SCPEP1, SCRN3, SCRT1, SCRT2, SCT, SCYL1, SCYL2, SCYL3, SDCBP, SDCCAG8, SDE2, SDF2, SDF2L1,
SDHAF1, SDHAF3, SDHB, SDHC, SDHD, SDR39U1, SDSL, SEC13, SEC14L1, SEC14L5, SEC16A, SEC22A, SEC22B, SEC22C, SEC23A, SEC23B, SEC24C, SEC31A, SEC61B, SEC61G, SEC62, SEC63, SECISBP2, SECTM1, SEL1L,
SEL1L3, SELENOF, SELENOH, SELENOI, SELENOK, SELENOM, SELENOP, SELENOS, SELPLG, SEM1, SEMA4B, SENP2, SENP3, SENP3-EIF4A1, SENP5, SEPHS2, SEPTIN1, SEPTIN2, SEPTIN7, SEPTIN7P2, SEPTIN7P9, SEPTIN9, SERBP1, SERF2-C15ORF63, SERHL,
SERINC1, SERINC3, SERINC4, SERINC5, SERP1, SERPINA1, SERPINC1, SERPINF1, SERPINI1, SERTAD3, SESN1, SESN2, SESN3, SETD1A, SETD3, SETD5, SETD7, SETD9, SETDB1, SETX, SF1, SF3A1, SF3A2, SF3A3, SF3B2,
SF3B4, SF3B5, SF3B6, SFPQ, SFR1, SFT2D3, SFTPA2, SFXN3, SGF29, SGIP1, SGMS1, SGO1, SGPP1, SGSH, SGTA, SH2B1, SH2B3, SH2D2A, SH2D3A, SH3BGRL3, SH3BP5, SH3GL1, SH3TC1, SH3YL1, SHARPIN,
SHB, SHBG, SHC1, SHC2, SHC4, SHCBP1, SHF, SHISA4, SHKBP1, SHOC2, SHPRH, SIDT2, SIGLEC12, SIGLECL1, SIK1, SIK2, SIK3, SIKE1, SIN3A, SIN3B, SINHCAF, SIRT2, SIRT3, SIRT4, SIRT6,
SIVA1, SIX4, SIX5, SKA2, SKAP2, SKIC3, SKIC8, SKIDA1, SKIL, SKP1, SKP2, SLAIN2, SLAMF7, SLAMF9, SLBP, SLC10A3, SLC10A4, SLC10A7, SLC13A2, SLC17A2, SLC17A3, SLC19A1, SLC19A2, SLC1A4, SLC1A5,
SLC20A1, SLC20A2, SLC22A15, SLC22A4, SLC25A16, SLC25A19, SLC25A23, SLC25A25, SLC25A28, SLC25A3, SLC25A32, SLC25A33, SLC25A36, SLC25A37, SLC25A38, SLC25A40, SLC25A44, SLC25A45, SLC25A5, SLC25A5-AS1, SLC25A53, SLC26A11, SLC26A2, SLC26A4, SLC26A7,
SLC27A2, SLC28A3, SLC29A2, SLC2A12, SLC2A5, SLC2A8, SLC30A1, SLC30A5, SLC30A6, SLC30A7, SLC30A9, SLC31A1, SLC33A1, SLC35A2, SLC35A4, SLC35A5, SLC35B1, SLC35B4, SLC35E1, SLC35E3, SLC35F5, SLC35G2, SLC36A4, SLC38A10, SLC38A2,
SLC38A6, SLC39A1, SLC39A10, SLC39A12, SLC39A13, SLC39A3, SLC39A5, SLC39A8, SLC39A9, SLC3A2, SLC44A1, SLC45A3, SLC45A4, SLC4A2, SLC50A1, SLC52A3, SLC5A2, SLC60A2, SLC66A2, SLC67A1, SLC6A13, SLC6A17, SLC6A19, SLC6A8, SLC6A9,
SLC71A1, SLC71A2, SLC71A3P, SLC75A1, SLC7A11, SLC7A5P1, SLC7A5P2, SLC7A6, SLC9A1, SLC9B1, SLC9C1, SLC9C2, SLEAR, SLFN12, SLFN14, SLX4IP, SMAD6, SMAP2, SMARCA2, SMARCA5, SMARCAD1, SMARCAL1, SMARCD2, SMC1A, SMC4,
SMCHD1, SMCO1, SMCO4, SMCR8, SMDT1, SMG1, SMG5, SMIM10L2B, SMIM12, SMIM13, SMIM14, SMIM15, SMIM19, SMIM3, SMNDC1, SMPD1, SMPD3, SMPD4, SMU1, SMUG1, SNAI3, SNAP23, SNAP25, SNAP29, SNAPC1,
SNAPC5, SNAR-C3, SNAR-C4, SNAR-F, SNAR-G1, SNAR-G2, SND1, SNF8, SNHG1, SNHG10, SNHG11, SNHG12, SNHG14, SNHG15, SNHG20, SNHG29, SNHG3, SNHG7, SNHG8, SNHG9, SNIP1, SNORA11B, SNORA14A, SNORA14B, SNORA16A,
SNORA17A, SNORA17B, SNORA21, SNORA22, SNORA24, SNORA3A, SNORA44, SNORA48, SNORA50C, SNORA6, SNORA60, SNORA64, SNORA70, SNORA71D, SNORA71E, SNORA78, SNORA84, SNORA9, SNORD104, SNORD105, SNORD115-30, SNORD115-31, SNORD126, SNORD12B, SNORD12C,
SNORD15A, SNORD1A, SNORD1B, SNORD25, SNORD26, SNORD27, SNORD28, SNORD35A, SNORD35B, SNORD42B, SNORD43, SNORD45A, SNORD45C, SNORD46, SNORD49A, SNORD49B, SNORD55, SNORD56B, SNORD58C, SNORD59A, SNORD60, SNORD68, SNORD69, SNORD74, SNORD75,
SNORD76, SNORD77, SNPH, SNRK, SNRNP40, SNRNP70, SNRPA, SNRPB, SNRPB2, SNRPC, SNRPD2, SNRPE, SNRPG, SNU13, SNX1, SNX14, SNX15, SNX16, SNX17, SNX19, SNX27, SNX29P2, SNX5, SNX9, SOCS2,
SOCS4, SOCS7, SON, SORBS3, SORT1, SOSTDC1, SOX12, SOX4, SP1, SP2, SP4, SP5, SP8, SPACA5, SPACA9, SPAG17, SPAG4, SPAG5, SPAG5-AS1, SPAG7, SPAG9, SPART-AS1, SPAST, SPATA12, SPATA2,
SPATA24, SPATA2L, SPATA6, SPATA7, SPATC1L, SPATS2, SPC24, SPCS2, SPCS3, SPEN-AS1, SPG21, SPHK2, SPI1, SPICE1, SPMAP1, SPMIP3, SPMIP8, SPN, SPOP, SPRED1, SPRED2, SPRING1, SPRR2A, SPRR2B, SPRR2D,
SPRR3, SPRTN, SPRY1, SPRY2, SPRY4, SPRYD4, SPSB3, SPTA1, SPTLC1, SPTY2D1, SRA1, SRCAP, SRD5A3, SREBF1, SREBF2, SREK1, SRF, SRFBP1, SRGAP3, SRGN, SRP14, SRP19, SRP54, SRP72, SRP9,
SRPRA, SRRD, SRRM1, SRRM2, SRRT, SRSF1, SRSF11, SRSF2, SRSF3, SRSF4, SRSF5, SRSF6, SRSF7, SRSF8, SS18L2, SSBP1, SSBP2, SSBP3, SSC5D, SSH1, SSH2, SSMEM1, SSNA1, SSR1, SSR2,
SSR3, SSR4, SSU72, SSX1, SSX2IP, ST13, ST20, ST20-AS1, ST20-MTHFS, ST3GAL2, ST6GALNAC1, ST7, ST7-AS1, ST7-OT3, ST7-OT4, ST7L, ST8SIA6, STAG1, STAG3L4, STAMBP, STAR, STARD10, STARD3NL, STARD4, STAT2,
STAT3, STAT4, STAT5B, STAT6, STAU1, STAU2, STEAP1, STEAP4, STEEP1, STIL, STIM2, STING1, STIP1, STK11IP, STK16, STK17B, STK38L, STK40, STMN1, STMN4, STMP1, STON2, STPG1, STRA13, STRA6,
STRADB, STRAP, STRIP1, STRN, STRN3, STT3A, STT3B, STUM, STX10, STX12, STX16, STX16-NPEPL1, STX18, STX2, STX4, STX5, STX7, STXBP3, STXBP5, STXBP6, SUB1, SUCNR1, SUCO, SUFU, SUGP1,
SUGP2, SUGT1P1, SULT2B1, SULT4A1, SULT6B1, SUMF2, SUMO1, SUMO1P1, SUMO2, SUN1, SUOX, SUPT16H, SUPT3H, SUPT5H, SUPT6H, SUPV3L1, SURF1, SURF2, SUSD4, SUV39H1, SUV39H2, SUZ12P1, SVBP, SVIP, SWI5,
SWSAP1, SWT1, SYAP1, SYCE2, SYCN, SYCP2L, SYF2, SYMPK, SYN1, SYNCRIP, SYNGAP1, SYNGR4, SYS1, SYS1-DBNDD2, SYT11, SYVN1, SZRD1, SZT2, TAB3, TACC2, TACC3, TADA1, TAF1, TAF10, TAF11,
TAF13, TAF15, TAF1A, TAF1D, TAF2, TAF4B, TAF7, TAF8, TAGLN2, TAMM41, TAOK3, TAPT1, TARBP2, TARS1, TARS2, TAS2R13, TAS2R41, TAS2R9, TASOR2, TATDN1, TATDN2, TATDN3, TAX1BP1, TBC1D10B, TBC1D12,
TBC1D15, TBC1D17, TBC1D22A, TBC1D22B, TBC1D23, TBC1D25, TBC1D3, TBC1D31, TBC1D32, TBC1D3F, TBC1D5, TBCC, TBCCD1, TBCE, TBCEL, TBCK, TBK1, TBL1X, TBL3, TBP, TBPL1, TBX18, TBX19, TBX3, TBXA2R,
TCAIM, TCEA1, TCEAL8, TCEAL9, TCEANC, TCEANC2, TCERG1, TCF12, TCF25, TCF3, TCF7L2, TCFL5, TCHP, TCN1, TCOF1, TCP1, TCP11L1, TCP11L2, TCTA, TCTN3, TDP1, TDP2, TDRG1, TDRKH, TEAD1,
TEAD2, TEC, TECPR1, TECPR2, TECR, TEDC1, TEKT3, TEKT4P2, TENT4A, TENT5A, TEPSIN, TERF2, TES, TESK1, TESPA1, TEX14, TEX41, TFAP4, TFB1M, TFB2M, TFCP2, TFCP2L1, TFE3, TFG, TFIP11,
TFPI, TFPT, TFRC, TGOLN2, THADA, THAP1, THAP10, THAP11, THAP2, THAP3, THAP4, THAP5, THAP6, THAP7, THAP7-AS1, THAP8, THAP9, THBS3, THEM4, THG1L, THOC1, THOC5, THOC6, THOP1, THRAP3,
THUMPD1, THUMPD3, THYN1, TIAL1, TICRR, TIGD1, TIGD6, TIGD7, TIMM10, TIMM10B, TIMM13, TIMM17A, TIMM17B, TIMM21, TIMM22, TIMM29, TIMM44, TIMM50, TIMM8B, TIMM9, TIMP1, TIMP4, TINAGL1, TINF2, TIPARP,
TIPARP-AS1, TIPE1, TIPE3, TIPIN, TIPRL, TIRAP, TJAP1, TJP1, TK1, TLE2, TLE3, TLE4, TLN1, TLN2, TLNRD1, TLR5, TLR6, TLR7, TM2D1, TM2D2, TM4SF19, TM4SF19-DYNLT2B, TM6SF1, TM9SF1, TM9SF3,
TM9SF4, TMA7, TMBIM4, TMBIM6, TMC8, TMCO1, TMCO2, TMCO6, TMED1, TMED2, TMED5, TMED7, TMED7-TICAM2, TMED9, TMEM100, TMEM101, TMEM102, TMEM106B, TMEM11, TMEM115, TMEM116, TMEM120B, TMEM123, TMEM126A, TMEM127,
TMEM128, TMEM129, TMEM134, TMEM135, TMEM140, TMEM141, TMEM143, TMEM144, TMEM147, TMEM154, TMEM156, TMEM160, TMEM161A, TMEM161B, TMEM164, TMEM165, TMEM167A, TMEM167B, TMEM17, TMEM170A, TMEM170B, TMEM175, TMEM179B, TMEM183A, TMEM183BP,
TMEM186, TMEM187, TMEM191A, TMEM191C, TMEM198, TMEM198B, TMEM203, TMEM205, TMEM208, TMEM209, TMEM214, TMEM217, TMEM222, TMEM230, TMEM231, TMEM232, TMEM233, TMEM234, TMEM237, TMEM238, TMEM242, TMEM245, TMEM248, TMEM250, TMEM256,
TMEM256-PLSCR3, TMEM258, TMEM259, TMEM267, TMEM33, TMEM39A, TMEM41B, TMEM51, TMEM51-AS1, TMEM53, TMEM59, TMEM60, TMEM64, TMEM69, TMEM79, TMEM86A, TMEM87A, TMEM87B, TMEM8B, TMEM9, TMEM91, TMEM94, TMEM97, TMEM9B, TMF1,
TMOD3, TMPPE, TMPRSS11F, TMPRSS12, TMPRSS9, TMSB4X, TMTC4, TMUB2, TMX2, TMX2-CTNND1, TNFAIP1, TNFAIP3, TNFAIP6, TNFAIP8, TNFRSF10B, TNFRSF10C, TNFRSF18, TNFRSF19, TNFRSF21, TNFSF9, TNKS, TNNI3, TNPO2, TNPO3, TNRC18,
TNRC6B, TOB1, TOB2, TOB2P1, TOGARAM1, TOM1, TOM1L2, TOMM20, TOMM34, TOMM40, TOMM40L, TOMM5, TOMM6, TOMM7, TOP1, TOP2A, TOP2B, TOP3A, TOPBP1, TOPORS, TOR1AIP1, TOR1AIP2, TOR1B, TOX4, TP53,
TP53INP2, TP53RK, TPCN1, TPD52L2, TPGS1, TPI1P2, TPK1, TPP1, TPP2, TPPP2, TPR, TPRA1, TPRKB, TPST2, TPT1, TPTEP1, TPX2, TRA2A, TRA2B, TRABD2A, TRADD, TRAF2, TRAF3IP2-AS1, TRAF4, TRAF7,
TRAIP, TRAK2, TRAP1, TRAPPC1, TRAPPC10, TRAPPC12, TRAPPC13, TRAPPC14, TRAPPC2, TRAPPC2B, TRAPPC3, TRAPPC4, TRAPPC6A, TRAPPC8, TRDMT1, TREML2, TRIAP1, TRIB1, TRIM11, TRIM15, TRIM22, TRIM23, TRIM24, TRIM25, TRIM37,
TRIM38, TRIM4, TRIM5, TRIM58, TRIM6, TRIM6-TRIM34, TRIM69, TRIM8, TRIP10, TRIP11, TRIP13, TRIP4, TRIP6, TRIQK, TRMO, TRMT10A, TRMT10C, TRMT112, TRMT13, TRMT1L, TRMT2A, TRMT44, TRMT5, TRMT6, TRMT61A,
TRMT61B, TRNT1, TROAP, TRPC1, TRPM4, TRPS1, TRPV2, TRPV6, TRUB1, TSACC, TSC2, TSC22D2, TSEN34, TSFM, TSG101, TSGA10, TSHZ1, TSLIG1, TSLIG2, TSLIG3A, TSLIG3B, TSLIG3C, TSNAX, TSNAX-DISC1, TSNAXIP1,
TSPAN1, TSPAN13, TSPAN18, TSPAN31, TSPAN32, TSPEAR-AS2, TSPOAP1, TSPYL1, TSPYL2, TSPYL4, TSPYL6, TSSC4, TSSK6, TSTD2, TTBK1, TTBK2, TTC1, TTC13, TTC16, TTC19, TTC21A, TTC21B, TTC23, TTC28, TTC28-AS1,
TTC32, TTC33, TTC41P, TTC5, TTC9C, TTF1, TTF2, TTI1, TTI2, TTK, TTLL1, TTLL11, TTLL5, TTPAL, TTYH3, TUBA1A, TUBAL3, TUBB1, TUBB2A, TUBB4B, TUBE1, TUBGCP6, TUFM, TUFT1, TULP2,
TULP3, TUT1, TUT4, TUT7, TVP23B, TVP23C, TVP23C-CDRT4, TWF1, TXLNA, TXLNG, TXN2, TXNDC11, TXNDC12, TXNDC16, TXNIP, TXNL1, TXNL4A, TXNL4B, TXNRD3, TYK2, TYROBP, TYW1, TYW1B, TYW2, TYW3,
U2AF1, U2AF1L4, U2SURP, UAP1, UBA3, UBA52, UBA6, UBAC1, UBALD1, UBALD2, UBAP1, UBAP2, UBAP2L, UBASH3A, UBB, UBC, UBE2A, UBE2B, UBE2D3, UBE2H, UBE2I, UBE2N, UBE2O, UBE2Q1, UBE2Q2P1,
UBE2R2, UBE2S, UBE2T, UBE2V1, UBE2V2, UBE2W, UBE2Z, UBE4A, UBFD1, UBL3, UBLCP1, UBN1, UBN2, UBP1, UBQLN1, UBQLN3, UBR1, UBR2, UBR4, UBR5, UBR7, UBXN10, UBXN4, UBXN6, UBXN8,
UCA1, UCHL5, UCP2, UEVLD, UFD1, UFL1, UFSP1, UFSP2, UGGT2, UGP2, ULBP1, ULBP2, ULK4, UMPS, UNC13A, UNC13D, UNC50, UNK, UPF3B, UPRT, UQCC3, UQCC6, UQCR10, UQCR11, UQCRB,
UQCRC2, UQCRFS1, UQCRH, UQCRQ, UROD, USE1, USF3, USP1, USP11, USP14, USP15, USP16, USP2, USP20, USP22, USP3, USP30, USP32, USP35, USP36, USP37, USP38, USP4, USP40, USP42,
USP45, USP47, USP48, USP49, USP5, USP50, USP6NL, USP8, USP9X, USPL1, UTP11, UTP14A, UTP15, UTP23, UTP25, UTP3, UTP6, UTS2, UVRAG, UVSSA, UXT, VAMP2, VAMP3, VAMP4, VAMP5,
VAPA, VAPB, VASP, VAT1, VAV1, VCAN, VCF2, VCL, VCP, VCPIP1, VCPKMT, VEZF1, VEZT, VGF, VIM, VIPAS39, VIRMA, VKORC1, VMA12, VMA22, VMAC, VMO1, VMP1, VPS11, VPS13A,
VPS18, VPS25, VPS26C, VPS33B, VPS35, VPS35L, VPS37A, VPS37B, VPS37C, VPS41, VPS45, VPS4B, VPS50, VPS53, VPS54, VPS9D1, VRK1, VRK3, VTA1, VTN, VTRNA1-1, VTRNA1-2, VTRNA1-3, VTRNA2-1, VWA3A,
VWA5A, VWDE, WARS1, WARS2, WASF1, WASF2, WASH2P, WASHC2C, WASHC3, WASHC5, WBP1, WBP11, WBP1L, WBP2, WDCP, WDFY3, WDFY3-AS2, WDHD1, WDPCP, WDR1, WDR18, WDR19, WDR25, WDR26, WDR27,
WDR3, WDR33, WDR36, WDR37, WDR4, WDR43, WDR45B, WDR48, WDR53, WDR55, WDR59, WDR5B, WDR6, WDR62, WDR7, WDR70, WDR74, WDR75, WDR81, WDR82, WDR89, WDTC1, WEE1, WFDC3, WHAMM,
WIPF2, WIPI1, WIZ, WNK1, WNK4, WNT5B, WRAP53, WRAP73, WRN, WRNIP1, WSB1, WTAP, WWOX, WWP1, XAB2, XBP1, XIST, XKR6, XPC, XPNPEP3, XPO1, XPO4, XPO6, XPO7, XPOT,
XPR1, XRCC1, XRCC2, XRCC3, XRCC4, XRCC6, XRN1, XRN2, XRRA1, YARS2, YBX1, YEATS4, YES1, YIF1A, YIF1B, YIPF2, YIPF5, YIPF6, YJU2, YJU2B, YLPM1, YME1L1, YOD1, YPEL2, YPEL4,
YPEL5, YRDC, YTHDC1, YTHDC2, YTHDF2, YTHDF3, YWHAG, YWHAH, YWHAH-AS1, YWHAQ, YWHAZ, ZBED1, ZBED6, ZBED8L, ZBTB10, ZBTB11, ZBTB14, ZBTB17, ZBTB2, ZBTB20, ZBTB21, ZBTB3, ZBTB35, ZBTB37, ZBTB4,
ZBTB40, ZBTB41, ZBTB43, ZBTB48, ZBTB49, ZBTB5, ZBTB7B, ZBTB8A, ZC2HC1C, ZC3H10, ZC3H11A, ZC3H12C, ZC3H13, ZC3H15, ZC3H18, ZC3H3, ZC3H4, ZC3H7A, ZC3HAV1, ZCCHC10, ZCCHC14, ZCCHC17, ZCCHC2, ZCCHC24, ZCCHC3,
ZCCHC4, ZCCHC7, ZCCHC8, ZCCHC9, ZCRB1, ZCWPW1, ZDHHC3, ZDHHC4, ZDHHC5, ZDHHC7, ZEB2, ZEB2-AS1, ZER1, ZFAND1, ZFAND2A, ZFAND2B, ZFAND3, ZFAND5, ZFAND6, ZFAS1, ZFAT, ZFC3H1, ZFP36L2, ZFP37, ZFP41,
ZFP64, ZFP69B, ZFP90, ZFP91, ZFP91-CNTF, ZFPL1, ZFYVE1, ZFYVE19, ZFYVE21, ZFYVE26, ZFYVE27, ZFYVE28, ZFYVE9, ZGRF1, ZKSCAN1, ZKSCAN5, ZKSCAN8, ZMAT2, ZMAT5, ZMPSTE24, ZMYM6, ZMYND19, ZMYND8, ZNF100, ZNF107,
ZNF112, ZNF121, ZNF133, ZNF134, ZNF136, ZNF138, ZNF143, ZNF146, ZNF155, ZNF165, ZNF17, ZNF174, ZNF175, ZNF177, ZNF18, ZNF180, ZNF181, ZNF182, ZNF184, ZNF189, ZNF195, ZNF197, ZNF2, ZNF200, ZNF207,
ZNF211, ZNF213, ZNF215, ZNF219, ZNF221, ZNF222, ZNF223, ZNF224, ZNF225, ZNF226, ZNF229, ZNF23, ZNF230, ZNF235, ZNF248, ZNF25, ZNF253, ZNF254, ZNF257, ZNF260, ZNF263, ZNF264, ZNF266, ZNF271P, ZNF273,
ZNF274, ZNF276, ZNF277, ZNF280A, ZNF284, ZNF285, ZNF286A, ZNF286B, ZNF3, ZNF304, ZNF321P, ZNF324, ZNF324B, ZNF326, ZNF331, ZNF333, ZNF335, ZNF337, ZNF33A, ZNF33B, ZNF354A, ZNF354B, ZNF367, ZNF37A, ZNF37BP,
ZNF384, ZNF394, ZNF398, ZNF410, ZNF414, ZNF416, ZNF417, ZNF418, ZNF419, ZNF425, ZNF426, ZNF429, ZNF43, ZNF430, ZNF431, ZNF432, ZNF436, ZNF436-AS1, ZNF438, ZNF44, ZNF443, ZNF444, ZNF446, ZNF449, ZNF451,
ZNF460, ZNF473, ZNF48, ZNF484, ZNF486, ZNF487, ZNF488, ZNF490, ZNF493, ZNF500, ZNF501, ZNF502, ZNF510, ZNF513, ZNF519, ZNF524, ZNF526, ZNF527, ZNF540, ZNF542P, ZNF543, ZNF546, ZNF547, ZNF548, ZNF549,
ZNF551, ZNF552, ZNF555, ZNF556, ZNF559, ZNF559-ZNF177, ZNF561, ZNF562, ZNF564, ZNF565, ZNF566, ZNF569, ZNF57, ZNF570, ZNF571, ZNF573, ZNF574, ZNF576, ZNF582, ZNF584, ZNF585A, ZNF585B, ZNF586, ZNF587, ZNF589,
ZNF593, ZNF595, ZNF596, ZNF598, ZNF600, ZNF611, ZNF613, ZNF614, ZNF622, ZNF626, ZNF627, ZNF628, ZNF641, ZNF644, ZNF646, ZNF653, ZNF668, ZNF669, ZNF670, ZNF670-ZNF695, ZNF674, ZNF675, ZNF678, ZNF680, ZNF681,
ZNF683, ZNF684, ZNF687, ZNF688, ZNF697, ZNF700, ZNF706, ZNF708, ZNF711, ZNF714, ZNF717, ZNF718, ZNF721, ZNF724, ZNF726, ZNF736, ZNF74, ZNF747, ZNF749, ZNF75A, ZNF75D, ZNF76, ZNF764, ZNF766, ZNF767P,
ZNF77, ZNF772, ZNF774, ZNF776, ZNF778, ZNF780A, ZNF781, ZNF782, ZNF785, ZNF789, ZNF79, ZNF791, ZNF792, ZNF799, ZNF8, ZNF800, ZNF805, ZNF808, ZNF812P, ZNF815P, ZNF816, ZNF816-ZNF321P, ZNF821, ZNF823, ZNF83,
ZNF830, ZNF837, ZNF839, ZNF846, ZNF850, ZNF862, ZNF875, ZNF876P, ZNF883, ZNF91, ZNF92, ZNF93, ZNFX1, ZNG1B, ZNG1C, ZNG1E, ZNHIT1, ZNHIT2, ZNHIT3, ZNHIT6, ZNRD2, ZPR1, ZRANB2, ZRANB2-AS1, ZRANB3,
ZSCAN12, ZSCAN20, ZSCAN21, ZSCAN22, ZSCAN25, ZSCAN26, ZSCAN30, ZSCAN31, ZSCAN32, ZSCAN9, ZSWIM1, ZSWIM3, ZSWIM6, ZSWIM7, ZSWIM8, ZW10, ZWILCH, ZWINT, ZYG11A, ZYX, ZZEF1

Gene set: ATF1
activating transcription factor 1. This gene encodes an activating transcription factor, which belongs to the ATF subfamily and bZIP (basic-region leucine zipper) family. It influences cellular physiologic processes by regulating the expression of downstream target genes, which are related to growth, survival, and other cellular activities. This protein is phosphorylated at serine 63 in its kinase-inducible domain by serine/threonine kinases, cAMP-dependent protein kinase A, calmodulin-dependent protein kinase I/II, mitogen- and stress-activated protein kinase and cyclin-dependent kinase 3 (cdk-3). Its phosphorylation enhances its transactivation and transcriptional activities, and enhances cell transformation. Fusion of this gene and FUS on chromosome 16 or EWSR1 on chromosome 22 induced by translocation generates chimeric proteins in angiomatoid fibrous histiocytoma and clear cell sarcoma. This gene has a pseudogene on chromosome 6. [provided by RefSeq, Aug 2010] (NCBI Entrez Gene Database, 466)
Link: http://www.ncbi.nlm.nih.gov/gene/466
